Organism: Mus musculus
Source: TransmiR v3, ChIP-seq

Level 1: binding at a predicted promoter (167):
mmu-mir-101c mmu-mir-10a mmu-mir-12181 mmu-mir-12188 mmu-mir-12194 mmu-mir-12200 mmu-mir-12201 mmu-mir-12203 mmu-mir-12205 mmu-mir-1231 mmu-mir-124-2 mmu-mir-124b mmu-mir-1264 mmu-mir-128-2 mmu-mir-1298 mmu-mir-129b mmu-mir-133a-2 mmu-mir-149 mmu-mir-182 mmu-mir-183 mmu-mir-187 mmu-mir-1901 mmu-mir-1903 mmu-mir-1911 mmu-mir-1912
mmu-mir-193b mmu-mir-1942 mmu-mir-1945 mmu-mir-1946b mmu-mir-1962 mmu-mir-196b mmu-mir-1a-1 mmu-mir-218-2 mmu-mir-21c mmu-mir-297a-2 mmu-mir-297a-3 mmu-mir-297a-4 mmu-mir-297b mmu-mir-297c mmu-mir-3064 mmu-mir-3093 mmu-mir-322 mmu-mir-338 mmu-mir-3473c mmu-mir-350 mmu-mir-351 mmu-mir-3552 mmu-mir-365-1 mmu-mir-378a mmu-mir-383
mmu-mir-448 mmu-mir-455 mmu-mir-466a mmu-mir-466b-1 mmu-mir-466b-2 mmu-mir-466b-3 mmu-mir-466b-4 mmu-mir-466b-5 mmu-mir-466b-6 mmu-mir-466b-7 mmu-mir-466b-8 mmu-mir-466c-1 mmu-mir-466c-2 mmu-mir-466c-3 mmu-mir-466d mmu-mir-466e mmu-mir-466f-1 mmu-mir-466f-2 mmu-mir-466f-3 mmu-mir-466g mmu-mir-466h mmu-mir-466l mmu-mir-466m mmu-mir-466n mmu-mir-466o
mmu-mir-466p mmu-mir-467a-1 mmu-mir-467a-10 mmu-mir-467a-2 mmu-mir-467a-3 mmu-mir-467a-4 mmu-mir-467a-5 mmu-mir-467a-6 mmu-mir-467a-7 mmu-mir-467a-8 mmu-mir-467a-9 mmu-mir-467b mmu-mir-467c mmu-mir-467d mmu-mir-467e mmu-mir-483 mmu-mir-486a mmu-mir-503 mmu-mir-504 mmu-mir-5101 mmu-mir-5120 mmu-mir-5129 mmu-mir-5130 mmu-mir-615 mmu-mir-6236
mmu-mir-6241 mmu-mir-6335 mmu-mir-6345 mmu-mir-6387 mmu-mir-6394 mmu-mir-6546 mmu-mir-669a-1 mmu-mir-669a-10 mmu-mir-669a-11 mmu-mir-669a-12 mmu-mir-669a-2 mmu-mir-669a-3 mmu-mir-669a-4 mmu-mir-669a-5 mmu-mir-669a-6 mmu-mir-669a-7 mmu-mir-669a-8 mmu-mir-669a-9 mmu-mir-669b mmu-mir-669c mmu-mir-669d mmu-mir-669d-2 mmu-mir-669e mmu-mir-669f mmu-mir-669g
mmu-mir-669h mmu-mir-669i mmu-mir-669j mmu-mir-669k mmu-mir-669l mmu-mir-669m-1 mmu-mir-669m-2 mmu-mir-669o mmu-mir-669p-1 mmu-mir-669p-2 mmu-mir-690 mmu-mir-6901 mmu-mir-6902 mmu-mir-692-2 mmu-mir-6939 mmu-mir-694 mmu-mir-695 mmu-mir-6990 mmu-mir-7002 mmu-mir-7023 mmu-mir-7025 mmu-mir-7041 mmu-mir-7044 mmu-mir-708 mmu-mir-7088
mmu-mir-7093 mmu-mir-721 mmu-mir-7224 mmu-mir-7225 mmu-mir-7239 mmu-mir-760 mmu-mir-764 mmu-mir-7659 mmu-mir-7687 mmu-mir-8104 mmu-mir-9-1 mmu-mir-9-2 mmu-mir-9-3 mmu-mir-96 mmu-mir-9718 mmu-mir-9b-1 mmu-mir-9b-3

Level 2: binding at a promoter supported by high-throughput data (78):
- mmu-let-7b
- mmu-let-7c-2
- mmu-mir-10b
- mmu-mir-1199
- mmu-mir-1224
- mmu-mir-124-1
- mmu-mir-124-3
- mmu-mir-1247
- mmu-mir-129-1
- mmu-mir-135b
- mmu-mir-155
- mmu-mir-188
- mmu-mir-1895
- mmu-mir-1938
- mmu-mir-193a
- mmu-mir-1958
- mmu-mir-21b
- mmu-mir-26a-1
- mmu-mir-3067
- mmu-mir-3075
- mmu-mir-3078
- mmu-mir-3081
- mmu-mir-3103
- mmu-mir-3106
- mmu-mir-3108
- mmu-mir-346
- mmu-mir-3472
- mmu-mir-3473f
- mmu-mir-362
- mmu-mir-375
- mmu-mir-3967
- mmu-mir-449a
- mmu-mir-449b
- mmu-mir-449c
- mmu-mir-466q
- mmu-mir-489
- mmu-mir-490
- mmu-mir-500
- mmu-mir-501
- mmu-mir-5046
- mmu-mir-532
- mmu-mir-551b
- mmu-mir-5624
- mmu-mir-5709
- mmu-mir-5710
- mmu-mir-574
- mmu-mir-592
- mmu-mir-6336
- mmu-mir-6374
- mmu-mir-6399
- mmu-mir-6403
- mmu-mir-6405
- mmu-mir-653
- mmu-mir-6538
- mmu-mir-6898
- mmu-mir-6906
- mmu-mir-691
- mmu-mir-6934
- mmu-mir-6952
- mmu-mir-6973b
- mmu-mir-7026
- mmu-mir-7028
- mmu-mir-7046
- mmu-mir-7052
- mmu-mir-7056
- mmu-mir-7057
- mmu-mir-706
- mmu-mir-7075
- mmu-mir-7080
- mmu-mir-7237
- mmu-mir-7243
- mmu-mir-763
- mmu-mir-7665
- mmu-mir-8095
- mmu-mir-8106
- mmu-mir-8116
- mmu-mir-873a
- mmu-mir-876

Transcription factor: Pcgf2 (polycomb group ring finger 2)
